microRNA set: cell-substrate junction assembly (GO:0007044)
Species: Mus musculus
Database: miEAA, GO Annotations indirect mature

microRNAs (23):
- mmu-miR-148a-3p
- mmu-miR-34b-5p
- mmu-miR-1894-5p
- mmu-miR-21a-5p
- mmu-miR-324-3p
- mmu-miR-190a-5p
- mmu-miR-709
- mmu-miR-362-3p
- mmu-miR-152-3p
- mmu-miR-17-5p
- mmu-miR-140-3p
- mmu-miR-1199-5p
- mmu-miR-29b-1-5p
- mmu-miR-590-5p
- mmu-miR-362-5p
- mmu-miR-329-3p
- mmu-miR-677-5p
- mmu-miR-148b-3p
- mmu-miR-124-3p
- mmu-miR-1960
- mmu-miR-466i-3p
- mmu-miR-206-3p
- mmu-miR-1a-3p
